Organism: Mus musculus
Source: CellMarker 2.0
Tissue: Somatosensory cortex
Condition: normal

Marker genes (3):
- Pdgfra (platelet derived growth factor receptor, alpha polypeptide): experiment (PMID 34789882)
- Olig2 (oligodendrocyte transcription factor 2): experiment (PMID 34789882)
- Sox10 (SRY (sex determining region Y)-box 10): experiment (PMID 34789882)

Cell type: Oligodendrocyte, Somatosensory cortex
Cell Ontology: CL:0000128
Papers: Cell-type specialization is encoded by specific chromatin topologies. Nature 2021 (PMID 34789882)
